Organism: Homo sapiens
Source: Harmonizome
Chemical ligand-receptor interactions curated by experts

## compound 36j [PMID:21536438]
Genes: GPR119

## compound 7 [PMID:20638279]
Genes: GRM4

## MK-5435
Genes: GRM1

## sunitinib
A pyrrole that has formula C22H27FN4O2. (Chemical Entities of Biological Interest Ontology, CHEBI_38940)
Genes: PDGFRB, RET

## candoxatril
The 2,3-dihydro-1H-inden-5-yl ester of the active enantiomer of candoxatrilat. Candoxatril is an orally active prodrug of candoxatrilat, a potent neutral endopeptidase (NEP, neprilysin) inhibitor used in the treatment of chronic heart failure. (Chemical Entities of Biological Interest Ontology, CHEBI_3353)
Genes: MME

## MRS2690
Genes: P2RY14

## 3-[4-(thiophen-2-yl)phenyl]-octahydropyrido[2 1-c]morpholin-3-ol
Genes: FDFT1

## St 587
Genes: ADRA1D

## dodecane-1-hydroxy-1 1-bisphosphonate
Genes: GGPS1

## CCK-8 (desulphated)
Genes: CCKBR

## enoxaparin
Genes: SERPINC1

## MRS2782
Genes: P2RY6

## tasosartan
Genes: AGTR1

## (4R)-6-[2-(4-fluorophenyl)-4 6-bis(propan-2-yl)phenoxymethyl]-4-hydroxyoxan-2-one
Genes: HMGCR

## diphenhydramine
An ether that is the benzhydryl ether of 2-(dimethylamino)ethanol. It is a H1-receptor antagonist used as a antipruritic and antitussive drug. (Chemical Entities of Biological Interest Ontology, CHEBI_4636)
Genes: HRH1

## digitoxin
Genes: ATP1A1

## PTHrP-(1-21)/PTH-(22-34) (human)
Genes: PTH1R, PTH2R

## SDZ 64-412
Genes: PTAFR

## vincamine
Genes: CHRM1, CHRM2, CHRM3, CHRM4

## MG149
Genes: KAT5, KAT8

## UFP-102
Genes: OPRL1

## ganirelix
Genes: GNRHR

## vatalanib
Genes: FLT1, FLT4, KDR, PDGFRB

## levocabastine
Genes: NTSR2

## mycophenolate mofetil
Genes: IMPDH1, IMPDH2

## glycine
The simplest (and the only achiral) proteinogenic amino acid, with a hydrogen atom as its side chain. (Chemical Entities of Biological Interest Ontology, CHEBI_15428)
Genes: GPRC6A, GRIN1, GRIN2A, GRIN2B, GRIN2C, GRIN2D

## 10-OBn-epi-ginkgolide C
Genes: PTAFR

## TUG-770
Genes: FFAR1

## compound 2f [PMID:17532216]
Genes: GRM1

## cabazitaxel
Genes: TUBB


Collection: Guide to Pharmacology Chemical Ligands of Receptors
